Organism: Aspergillus nidulans FGSC A4
Source: Gene Ontology annotations
Aspect: molecular function
Evidence codes: IEA electronic annotation

Genes annotated directly (2):
- ANIA_05992 (mini-chromosome maintenance complex protein 7): enables, IEA
- ANIA_10497 (MCM DNA helicase complex subunit MCM3): enables, IEA

GO term: MCM complex binding
Binding to an MCM complex.
Identifier: GO:1904931
Synonyms: mini-chromosome maintenance complex binding
Parent terms: is a protein-containing complex binding
